Allergic hypersensitivity disease
Homo sapiens, Enrichr library Jensen DISEASES

Set type: genes associated with a disease
Resource: http://diseases.jensenlab.org/

Genes (123):
ACE, ALB, ALK, ALOX5, ATP12A, ATP4A, C3W5P5, CCL11, CCL17, CCL22, CCL24, CCL26, CCL5, CCR3, CD19, CD300A, CD4, CD40LG, CD63, CD79A, CD80, CD86, CD8A, CMA1, COPS7A,
CSF2, CTLA4, CXCL8, CYSLTR1, DDX41, DPT, EHF, ENPP3, EPX, FANCA, FANCC, FANCD2, FANCG, FCER1A, FCER2, FCGR2B, FLG, FLNC, FOXP3, GATA3, GHITM, GKN2, HDC, HRH1, HRH4,
HSPG2, ICAM1, IFNG, IL10, IL13, IL17A, IL18, IL1B, IL2, IL3, IL31, IL33, IL33R, IL4, IL4R, IL5, IL6, IL9, INS, ITGAE, ITGAX, KANTR, KNG1, LALBA, LGALS3,
LOXL1, LYN, MCHR2, MINDY3, MS4A2, NELFCD, NGF, NPS, NPSR1, OGA, PCLAF, PDC, PDCL, PEDS1, PHF11, POMC, PPP1R14A, PTGDR2, PTPRU, PVALB, RCOR1, RHNO1, RNASE2, RNASE3, SCP2,
SERPING1, SHPK, SMOC1, SMS, SPICE1, STAT6, SYK, TAC1, TBX21, TGFB1, TIMD4, TLR2, TLR4, TLR7, TLR9, TNF, TNFSF4, TPT1, TRPA1, TRPV1, TSLP, VIT, WAS
